Organism: Homo sapiens
Source: Harmonizome dataset Pathway Commons Protein-Protein Interactions
Set type: interacting protein
Association: protein-protein associations from low-throughput or high-throughput protein-protein interaction data
Measurement: association by data aggregation

Genes (148):
SREBF2 RPS2 PCNA PIAS1 NTRK1 CUL3 RPS7 RPL7A JUN RPL5 EEF1A2 SMAD4 RPL13 SF3B3 EPAS1 CDKN1A ADA GTF2IRD1 SMAD3 RPS8 RPS15A RPL23 RPL27 ERCC4 NAE1
GCN1 RPS14 PRKAB2 CTBP1 PGR PRPF3 TP53 AKT1 NAV2 SUMO1 CUL5 H2AX MAGEA4 RPL6 RPL12 EEF1A1 CLDN2 RPS23 ZBTB4 RPS20 DDX39B SIAH1 HUWE1 RPS6 DDB1
MCM4 SCN1A STAT6 STAT5A MITF HARS1 AR ELK1 EEF2 RPL11 PARK7 STAT4 SNIP1 KARS1 SP1 GTF2I RPS16 GFI1 MYC CDKN2A RPL7 RPL29 RPS3 H2BC21 PLAGL1
CCNDBP1 NGFR ESR1 PIAS4 GLUL STAT1 SSRP1 UBE2M RPL35A YWHAH CUL1 RUFY1 MCM5 HDAC3 STAT5B YWHAG SIAH2 SUMO3 SIRT1 ITGB5 CUL2 NR3C1 EMG1 PML BCL6
TICAM2 RPL24 CUL4B GRM8 RPS11 CDKN2B IFIH1 HIC1 STAT3 RPL26 TARS1 RPL8 RPS26 MAX NEDD8 TRAF2 TRIM27 EIF2A UBA52 UBC MYCN RPS4X DNMT3A FLI1 SUMO2
PAXIP1 CHMP4B RPL18 PLAG1 PARP1 RPL21 MAPK8 ESR2 ARHGEF4 MDM2 RACK1 RPL31 SLC1A2 MBD1 UBE2I CUL4A RPL30 TOPBP1 RPS13 C1QA MSX2 LMNB1 RPL10A

Set: PIAS2
protein inhibitor of activated STAT, 2. This gene encodes a member of the protein inhibitor of activated STAT (PIAS) family. PIAS proteins function as SUMO E3 ligases and play important roles in many cellular processes by mediating the sumoylation of target proteins. Alternatively spliced transcript variants encoding multiple isoforms have been observed for this gene. Isoforms of the encoded protein enhance the sumoylation of specific target proteins including the p53 tumor suppressor protein, c-Jun, and the androgen receptor. A pseudogene of this gene is located on the short arm of chromosome 4. The symbol MIZ1 has also been associated with ZBTB17 which is a different gene located on chromosome 1. [provided by RefSeq, Aug 2011] (NCBI Entrez Gene Database, 9063)
Link: http://www.ncbi.nlm.nih.gov/gene/9063
